ZIM3 (zinc finger imprinted 3)
Homo sapiens, ChEA3, Enrichr query co-occurrence library

Content: the 300 genes that most often appear with the factor in gene lists submitted for enrichment analysis

Co-occurring genes (298):
USP29, CXCL10, PMEL, FGFR1, PLPPR3, ADH7, CPA4, TINAGL1, LHFPL3, TRPM2, HOOK2, SLC6A2, THSD7B, PEG3, CYP21A2, DLEC1, SLITRK2, LPAR1, PCDH15, RYR3, HNF4G, EGR1, CNTNAP2, KHSRP, CPNE1,
MYH4, EYS, TAC1, SYNE1, PKHD1, ABCA13, VSIG2, HYAL1, TDO2, MYH1, CDH19, FSTL5, PCLO, PCDHGA5, POPDC1, COL23A1, BTF3P11, FANCA, HECA, PCDHB16, DPYSL2, NYAP2, NCKAP5, NCOA3, MYO18B,
DLGAP2, MYOM2, ITIH5, BHLHE40, TBX22, TRIM58, TTN, RUNX1T1, CACNA1A, RELN, GRID2, SLC2A3, CD200R1, NAV3, MYH13, PNPLA1, UGT2B4, S100G, MMP25, LGALS12, C1QTNF1, DCC, DDR2, PRDM14, PRG4,
COLEC11, BRDT, RYR1, FAT3, NRSN1, SRCAP, WNT7B, LOXL2, MOCOS, PIWIL1, CELSR1, MUC16, PTP4A3, FLG2, ASZ1, SHANK2, NRXN3, APOB, SOAT2, IER3, NLRP11, LPA, NLRP8, RGS18, CHD6,
RBM46, CNTN6, SCML4, MYBPC1, ADGRE1, IFI44L, ANKRD30A, PDPK1, DUSP29, COL11A1, TMEM132D, SGCZ, UNC13C, RYR2, CDH12, PAEP, ZNF560, LRIG1, LRP1B, XIRP2, WFDC8, SLC7A14, KCNMB3, FZD9, SALL1,
VCAN, NRXN1, DAZL, SPTA1, CCN2, RIMS1, PLD5, USH2A, CADPS2, LRRTM4, HTRA1, HYDIN, DUXA, DHX15, FAT4, PRAMEF12, MAGI2, SLC34A2, FCGBP, UNC5D, MMP13, DCDC2, NWD2, NLRP4, PREX2,
DEFB125, ENPEP, DMBX1, PPEF2, SRRM4, GRM8, SORBS2, DNAH5, PKHD1L1, KCNN2, LGALSL, GCSAML, PROX2, LRP2, PXDN, DHX8, TEX101, ZFHX3, APOF, MYH2, VN1R2, HHAT, PSMA7, PRKCSH, CLVS1,
PPARGC1A, LMOD3, TRIML1, LAMA2, GALNT6, RBFOX1, PLA1A, IGSF11, CXCL8, ALDH1A3, COL9A1, ESRRG, SERPINB8, SLC39A12, KLF17, PHOX2B, CNTN4, FOXP2, AKR1B10, NELL1, TEX15, CNTN5, COL6A6, CFAP47, DEFB119,
NNAT, PTPRD, HOOK1, DNAJC6, FAM13C, TENM2, COBL, HCN1, PTPN20, CDH9, CSMD3, SLC22A2, PRDM9, FBN2, DCHS2, ZNF229, NLRP13, ZNF492, PLA2G4A, LGSN, RAPGEF4, ANK2, LHX8, KANK4, CD36,
KIT, CGREF1, PTPRH, CSMD1, LAMA4, MGAT4C, ATP13A5, ROBO1, ROBO2, PSMA8, TMEM132B, ZNF221, IFI27, P2RX7, CD37, CHST8, BRINP3, HMCN1, COL3A1, CTCFL, ADGRL3, NPTX2, SLC13A1, SOX5, VWDE,
TIMP4, TENM4, ALPK3, NLRP2, ANK1, TPTE, CES5A, TAAR9, MYT1L, RSAD2, SPOCK1, CACNA2D3, MBL2, FAM178B, IGFBP2, NEB, LRRC7, SLC25A31, IGSF21, RXFP2, CPAMD8, ARPP21, ATP10B, GABRA6, FADS1,
THPO, DDX4, NEK10, CDH18, NELL2, LAMA1, LHCGR, RIT2, PCDHB15, PCSK5, IL33, CFAP46, MCHR2, DPP10, ERBB4, NTNG2, CCNA1, IVL, TCHH, AJAP1, NR4A3, AUTS2, ABCB4
